# Flat Ductal Epithelial Atypia of the Breast

Organism: Homo sapiens
Source: DisGeNET, all sources
Class: Neoplastic Process

Score below 0.1, mostly text-mined (11):
- AVP (arginine vasopressin)
- ADH1B (alcohol dehydrogenase 1B (class I), beta polypeptide)
- ADH4 (alcohol dehydrogenase 4 (class II), pi polypeptide)
- RUNX3 (RUNX family transcription factor 3)
- CDKN2A (cyclin dependent kinase inhibitor 2A)
- PTEN (phosphatase and tensin homolog)
- RASSF1 (Ras association domain family member 1)
- TMEFF2 (transmembrane protein with EGF like and two follistatin like domains 2)
- PDCD4 (programmed cell death 4)
- ARLN (allregulin)
- MIR21 (microRNA 21)

UMLS: C1333620
